# inositol 1,3,4,5 tetrakisphosphate binding (GO:0043533)

Organism: Homo sapiens
Source: miEAA, GO Annotations indirect mature

microRNAs (121):
- hsa-miR-1226-3p
- hsa-miR-124-5p
- hsa-miR-1249-5p
- hsa-miR-1251-3p
- hsa-miR-1253
- hsa-miR-125b-2-3p
- hsa-miR-130b-5p
- hsa-miR-134-3p
- hsa-miR-185-5p
- hsa-miR-2113
- hsa-miR-224-5p
- hsa-miR-23b-3p
- hsa-miR-26b-5p
- hsa-miR-296-5p
- hsa-miR-30a-3p
- hsa-miR-30d-3p
- hsa-miR-30d-5p
- hsa-miR-30e-3p
- hsa-miR-3150b-3p
- hsa-miR-3152-3p
- hsa-miR-3173-3p
- hsa-miR-3187-3p
- hsa-miR-3199
- hsa-miR-329-3p
- hsa-miR-3614-5p
- hsa-miR-362-3p
- hsa-miR-365a-5p
- hsa-miR-365b-5p
- hsa-miR-3911
- hsa-miR-3941
- hsa-miR-4277
- hsa-miR-4306
- hsa-miR-4434
- hsa-miR-4435
- hsa-miR-4438
- hsa-miR-4455
- hsa-miR-4481
- hsa-miR-4487
- hsa-miR-4510
- hsa-miR-4516
- hsa-miR-4644
- hsa-miR-4679
- hsa-miR-4687-3p
- hsa-miR-4693-3p
- hsa-miR-4701-5p
- hsa-miR-4745-5p
- hsa-miR-4779
- hsa-miR-4784
- hsa-miR-4789-3p
- hsa-miR-5010-3p
- hsa-miR-5192
- hsa-miR-5195-5p
- hsa-miR-526b-5p
- hsa-miR-544a
- hsa-miR-545-5p
- hsa-miR-548ac
- hsa-miR-548ae-3p
- hsa-miR-548ah-3p
- hsa-miR-548aj-3p
- hsa-miR-548am-3p
- hsa-miR-548aq-3p
- hsa-miR-548bb-3p
- hsa-miR-548d-3p
- hsa-miR-548h-3p
- hsa-miR-548j-3p
- hsa-miR-548s
- hsa-miR-548x-3p
- hsa-miR-548z
- hsa-miR-5571-5p
- hsa-miR-5680
- hsa-miR-5703
- hsa-miR-584-3p
- hsa-miR-588
- hsa-miR-591
- hsa-miR-603
- hsa-miR-6071
- hsa-miR-6077
- hsa-miR-609
- hsa-miR-6127
- hsa-miR-6129
- hsa-miR-6130
- hsa-miR-6133
- hsa-miR-647
- hsa-miR-6500-3p
- hsa-miR-664a-3p
- hsa-miR-6731-3p
- hsa-miR-6731-5p
- hsa-miR-6738-3p
- hsa-miR-6746-5p
- hsa-miR-6748-5p
- hsa-miR-6759-5p
- hsa-miR-6760-5p
- hsa-miR-6761-5p
- hsa-miR-6770-5p
- hsa-miR-6772-5p
- hsa-miR-6793-5p
- hsa-miR-6795-3p
- hsa-miR-6797-5p
- hsa-miR-6826-3p
- hsa-miR-6828-3p
- hsa-miR-6842-3p
- hsa-miR-6867-5p
- hsa-miR-6880-5p
- hsa-miR-6887-3p
- hsa-miR-6891-5p
- hsa-miR-7151-3p
- hsa-miR-7153-3p
- hsa-miR-7160-3p
- hsa-miR-744-5p
- hsa-miR-765
- hsa-miR-766-5p
- hsa-miR-7847-3p
- hsa-miR-7974
- hsa-miR-8052
- hsa-miR-8070
- hsa-miR-8085
- hsa-miR-8485
- hsa-miR-874-5p
- hsa-miR-877-3p
- hsa-miR-92a-3p
- hsa-miR-96-5p
